branched-chain amino acid catabolic process
Xenopus laevis, Gene Ontology annotations

The chemical reactions and pathways resulting in the breakdown of amino acids containing a branched carbon skeleton, comprising isoleucine, leucine and valine.

Identifier: GO:0009083
Synonyms: branched chain family amino acid breakdown; branched chain family amino acid catabolic process; branched chain family amino acid catabolism; branched chain family amino acid degradation
Parent terms: is a amino acid catabolic process; is a branched-chain amino acid metabolic process; is a carboxylic acid catabolic process
Child terms with annotated genes: L-leucine catabolic process (1); L-valine catabolic process (3); branched-chain alpha-keto acid decarboxylation to branched-chain acyl-CoA (2)
Aspect: biological process
Evidence codes: IEA electronic annotation

Genes annotated directly (2):
- slc25a44.L (solute carrier family 25 member 44 L homeolog): acts upstream of or within, IEA
- slc25a44.S (solute carrier family 25 member 44 S homeolog): acts upstream of or within, IEA

Further genes annotated to more specific terms (6):
- dbt.L (dihydrolipoamide branched chain transacylase E2 L homeolog)
- dbt.S (dihydrolipoamide branched chain transacylase E2 S homeolog)
- hibadh.L (3-hydroxyisobutyrate dehydrogenase L homeolog)
- hibadh.S (3-hydroxyisobutyrate dehydrogenase S homeolog)
- hibch.L (3-hydroxyisobutyryl-CoA hydrolase L homeolog)
- mccc2.S (methylcrotonyl-CoA carboxylase subunit 2 S homeolog)
